ROCK2 human kinase ARCHS4 coexpression
Homo sapiens, Enrichr library ARCHS4 Kinases Coexp

Set type: genes whose expression correlates most with the named gene across public RNA-seq samples
Resource: http://amp.pharm.mssm.edu/archs4

Genes (299):
A2M, ABCC2, AC005077.8, AC013461.1, AC090094.1, AC096949.1, ACACA, ACSL3, ACSL4, ADAM9, ADGRG6, ADIPOR2, AFF4, AHCTF1, AHSG, AKAP11, AKAP12, AMOTL1, ANKRD17, ANLN, ANO6, APOB, ARFGEF2, ARHGAP21, ARHGAP29,
ARHGAP32, ARHGAP35, ARHGAP5, ARHGEF28, ASAP2, ASH1L, ASPH, ASXL2, ATP2A2, ATP8B1, ATP9A, ATRN, BAZ1B, BIRC6, BIVM-ERCC5, BLTP1, BMPR2, BPIFB2, BPNT2, BTBD1, CA3, CALU, CAMSAP2, CANX, CAST,
CDC42BPA, CDC42BPB, CEMIP2, CEP350, CFL2, CH17-472G23.4, CLTC, CMYA5, CNOT1, COL27A1, CPS1, CRIM1, CRYBG3, CTNND1, CTTNBP2NL, DCAF6, DDR2, DENND4C, DGKH, DHRS2, DLC1, DLG1, DMD, DNAJC13, DOCK1,
DOCK6, DPY19L1, DST, DYNC1H1, ECPAS, EEA1, EFR3A, EHBP1, EPB41L2, ERBIN, ESYT2, EXOC6B, FAM20B, FAT1, FBXO31, FERMT2, FILIP1L, FLNB, FMNL2, FNDC3B, FZD4, GLP2R, GLUD1, GNG12, GOLGA4,
GOLGB1, GPD1L, GPD2, GUCY1A2, HDLBP, HECTD1, HERC1, HLF, HUWE1, ICE1, IGFBP1, IL1R1, IL6ST, IPO7, IQGAP1, IRS1, ITGA1, ITGAV, ITGB1, ITIH2, ITPR2, ITPRID2, KIF13A, KIF16B, KIF1B,
KIF1C, KIF5B, KIRREL1, KLHL41, KPNA4, KTN1, LAMA2, LAMB1, LAMC1, LGR4, LIFR, LIMA1, LMAN1, LMO7, LMTK2, LPGAT1, LPP, LRP6, LRPPRC, MACF1, MAN2A1, MAP4, MATN3, MBNL2, MCFD2,
MED13, MET, MLEC, MPRIP, MRTFB, MTRNR2L1, MTRNR2L6, MTUS1, MYLK, MYO1C, MYOF, MYPN, NBPF6, NCKAP1, NDUFS1, NEB, NFAT5, NFE2L1, NID1, NOMO1, NOMO2, NOTUM, NR1D2, NUFIP2, OBSCN,
OPA1, OSMR, PANK3, PATJ, PCYOX1, PDE4D, PDE4DIP, PDLIM5, PDS5A, PEG3, PHKA1, PIK3C2A, PKN2, PKP4, PLCB1, PLOD2, PPFIBP1, PPP1R3A, PPP3R1, PRKAA2, PRKDC, PRKG1, PSME4, PTPN11, PTPN14,
PTPRK, PTPRM, PURA, QSER1, RAD23B, RALGAPA1, RALGAPB, RANBP2, RAPGEF5, RASSF8, RELN, RHOBTB1, RIF1, RLIM, RNF169, RP11-478B9.2, RP11-766F14.2, RPS6KA3, RPSAP41, RRBP1, RYK, SACS, SAMD4A, SEC23A, SELENOI,
SEPTIN10, SERBP1P3, SETD7, SGCD, SH3D19, SH3PXD2A, SLC38A2, SLC39A14, SLK, SLMAP, SNTB2, SORT1, SPRED1, SPRED2, SPTAN1, SPTBN1, STARD13, STRN, SVIL, SYNE1, SYNJ2, SYNM, SYNPO2, TAOK1, TASOR2,
TBX19, TEAD1, TGFBR2, TGFBR3, TJP1, TLN2, TM9SF3, TMEM117, TMEM181, TMOD3, TMTC1, TNPO1, TPM2, TPR, TRIO, TRIP12, TTN, UBE3C, UBR3, UBR4, UBR5, UGGT1, UHMK1, UNC13B, USP13,
USP24, USP34, USP53, UTRN, VCL, VPS13A, VPS13D, VWA8, WASL, WDFY3, WNK1, XIRP2, XPO4, XPO6P1, YAP1, YES1, ZBED6, ZBTB38, ZFP91, ZFYVE9, ZMYM4, ZNF106, ZNF664, ZYG11B
